Organism: Homo sapiens
Source: KEA3, The Kinase Library library
Content: substrates predicted from peptide-array kinase motifs

Predicted substrates (977):
MTSS1, DUSP11, PACSIN2, PEBP1, RBL2, CRACR2B, SHC1, MYOD1, PABPC1L2B, CDCA7, S1PR1, HNRNPU, H1-10, RAPGEF2, SLA2, PKP1, DUOX1, RPP38, GATA6, FERMT3, GPATCH11, KCNK9, RIPOR3, HNRNPA1, H2AC19,
LTF, ETHE1, RALB, ASH1L, MAPRE2, NCK2, GSK3B, ADAM10, EIF4B, GTSE1, HRH1, NCAPH, PPP1R12A, IRAG1, ARVCF, SLC18B1, LDB1, NUFIP2, MYL9, MAGI3, ATP8B1, LMF2, GPRIN1, CASP3, MPRIP,
PHACTR3, TBC1D10B, ARHGEF5, CAMSAP2, FOXP4, MOB3A, DSP, COMMD3-BMI1, PTGDR2, RGS10, HNRNPA1L2, RBM34, VPS13D, MYBPC2, ALYREF, RAP1GAP, ARHGAP45, AQP9, APC, FCAR, BEST1, SF1, UHRF1, PHF2, TRMO,
BTBD7, DNTTIP1, EXOC3L2, H2AC21, MYBPC3, AGAP2, AKAP6, SMARCC2, SRSF3, CEP170, NF1, OXR1, DOCK6, FBXW7, PRKDC, RAB40C, SETD1A, ATXN2, ATRX, RPGR, H1-5, EGFR, TP53BP1, BNC1, CPT1C,
RAPH1, WNK4, PBRM1, ZNF830, STK39, PIN1, SASH3, BNIP3, DTL, TRA2B, KRI1, PACS2, GPATCH2, TWIST1, H3C10, ARHGAP19, FOXP3, PLIN1, ATOSB, OSBPL3, NOC2L, HELLS, ADAR, BOP1, CHERP,
PPM1H, STAR, KTN1, GFAP, FAM111A, KIAA0930, KDM1A, ADRA1A, HPSE, NOX5, EPS8L2, TCF20, TGM2, RICTOR, YY1, GHRL, PIP5K1C, PLEKHN1, MOB1A, SRSF6, SVIL, DDX20, OSBPL5, IGF2BP3, SH2B1,
KCNMB4, FOXG1, PGBD3, IRF2BP2, CDK18, SLC66A2, MCM4, GTF2I, CHD1, NOLC1, CASKIN2, CKAP2, H1-4, RBM12, DENND1C, SLC18A2, RPS6KB2, H3C2, ZFYVE26, CDK11B, FXYD1, PLCL1, PIANP, ESR1, JPH1,
VDR, MAP3K2, PRRT3, CDKN1C, SHROOM3, ZC3H11A, KIN, ETV5, USP13, SPECC1L, FOXP1, LEMD2, VHL, TSC22D4, NUP93, RSBN1, NFATC1, DIAPH2, NKAP, MORC3, AURKC, ZNF318, GRK7, PALS2, CLINT1,
OSBPL10, ARHGEF7, MAPKAP1, MYO9B, GATA4, PPP1R13L, NOXA1, USP1, DGKZ, FHOD1, MLXIPL, BOD1L1, RIF1, DLG1, MTMR14, FGF1, POM121C, HLA-A, SH3RF1, BAG6, MAP4K3, UTP14C, HDAC6, RASGRP3, PLXDC2,
SRC, CCDC80, NFATC4, SLC39A7, PABPC1L2A, MMP14, H3C11, PDCD4, PDXDC1, CT83, EDNRA, TBC1D4, ZC3H11B, ZC3HAV1, TRIM17, TJP3, KIF3A, BCR, POU5F1, LRFN4, MCM2, CDK17, METAP2, SYNPO2, ELFN1,
DLG4, PHACTR4, RASSF1, PFAS, BRAF, RPL4, KCTD10, COIL, DVL3, PIM1, POLR3D, KIF2C, PARP4, DMAP1, HEATR3, NSD2, ATF1, CPSF7, CEP131, SLX9, SLC4A1, PLXNB1, PCF11, SYTL2, RALA,
CEP170B, MTF2, ARHGEF12, HECW1, PABPC4, BRD1, PLCG2, H2AX, GATA3, PTPN22, KIF4A, AGAP3, ESPL1, FOXO3, NRF1, DOCK7, CLOCK, ARHGAP35, KCNK3, CDK12, SMAP1, ATP10B, LARP1, SRSF10, PPP1R12C,
KLC2, BCL2L11, YWHAG, DGKG, SEPTIN9, STON2, BCCIP, PREX1, ARHGEF26, PRICKLE3, HEXIM1, SMN2, PABPC1, WIPF2, KNL1, CD74, DDX3X, U2SURP, KIAA1671, ADRA1D, LIMK1, LIG3, BICD1, FRMD4B, BUD23,
SGO1, WNK2, CNP, EFS, MOB1B, ENDOG, GAS2L1, SRI, CABLES2, PPP1R10, CREB1, PPP2R5A, BRCA1, COBLL1, LLGL2, CAMK2A, YWHAB, KRAS, INCENP, ILK, NOP56, GRIA1, RNMT, MYOF, HID1,
MDC1, H3C3, RNF111, AEBP2, PLCH1, TTF1, CIC, KMT2A, SLC9A1, LRP2, PPP1CA, KCNH2, TRPM8, PDE11A, ALOX5, SRSF4, ATP1A1, MARCKSL1, H2AC18, CBARP, TRPS1, RHBDF1, NF2, SMPD3, JMJD6,
TRPA1, NR2F6, AMPH, BMPER, AKAP12, REEP3, SRGAP2, F11R, KCNQ5, CEP128, UCKL1, JUP, HBP1, PIKFYVE, ADD1, NCF4, KIF2A, SRRM2, STK11, NPHP4, FSCN1, CAMSAP3, ORAI1, GRAMD1B, SGCB,
NUMB, ARHGAP11A, ARHGAP9, SLC6A15, OSBPL11, SRF, NEDD4L, EHD2, IRAG2, GIPC1, SRBD1, H3C4, NLRP3, PKP4, SETD2, SRSF8, SP100, IRS1, IFI16, PABPC3, CENPK, DOT1L, ZZZ3, CDCA2, CDK9,
SCN7A, GPR15, EHD4, PHACTR2, NEXN, TJAP1, ZFP91, EIF2AK2, DLC1, CACNA1B, PLEKHO1, TP53RK, H2BC3, CACNG2, NEO1, NLGN4X, KCNN2, PPIL4, CLCN3, ZCCHC17, REV3L, EP300, TACC1, CDC42BPA, ARHGAP10,
EAPP, SSTR5, BAHD1, CRYBG1, PACSIN3, AKAP5, ILDR1, TGFB1I1, ARHGAP23, WDR62, SLC9A5, CDC27, LIMK2, SRRM1, WDR37, ESR2, MYO3A, GPATCH8, PLEKHA5, PHLDB1, H2AC6, ETV1, RBM17, MARCKS, DDX39A,
PPARGC1A, RAB25, HLCS, GLUL, NOS3, NSMCE4A, EPS15L1, TRA2A, ATP2C1, PLEC, RPS6, SLC9A3, URI1, RANGAP1, PIK3AP1, RAP1B, AHR, RPL28, DEPDC5, SEPTIN2, LATS2, CLK3, GABRB3, H3C12, NAV1,
MRE11, RNF217, HOXA9, H1-2, KLF2, KCNK2, RHBDF2, CREBZF, SF3B1, KIF23, CAPN1, PTPN12, DSN1, CRYBG3, CTDSPL2, RALBP1, H3C6, CHD4, HEXD, CBX4, HABP4, RSRC1, HNRNPL, MBP, ZFC3H1,
CLK2, HNRNPK, KAT5, C2CD2L, TBX21, USP24, TFAP2A, TCF3, NHSL1, BTK, NFIC, EP400, MEX3C, FGG, MDFI, NUMA1, NUSAP1, DENND3, HMGB1, FARP2, NHERF1, KRT18, ABCB1, MISP3, SECISBP2L,
ROCK2, TACC3, POLR1E, NOPCHAP1, FNDC3B, GRIN2B, RNPS1, CHEK2, PRM2, LIN28B, GAS7, GYS1, NFKB2, DCLRE1C, SAMSN1, P3H3, OBSCN, CCDC6, PDGFRA, NECTIN4, YJU2B, PAK3, MYO18A, FAM219A, HPS3,
RARG, SYNE4, MTMR10, S1PR4, GRM7, MYO7B, IQCC, ARHGAP22, AHNAK2, RBBP6, WDR13, CABLES1, CASR, COPS7A, PHC2, SCAF11, ALKBH5, ARHGAP39, TOR4A, CDC25B, MCRIP1, PITPNB, POLR1G, ADD2, ARHGEF11,
RASSF4, ERN1, PRR36, ILF3, TBKBP1, HOOK1, SLC12A5, DAB2, GNA15, CCDC86, LIMCH1, MTSS2, GRIK1, MELK, CLCN2, PRKD2, UBR5, RBM15B, PTPN14, PIGB, OGFR, DPYSL2, RASAL3, EPS8L1, CAMSAP1,
HSD17B11, DMXL1, CDC42EP4, NADK, DES, LPAR1, RNF123, ZFP36L1, ZMYM4, ACAP1, SBSPON, TAOK2, NCAPD3, TACSTD2, ZNF609, PPP1R8, RBM8A, PPP1R16B, POLR1F, GEM, PTPRA, PLPP6, CDC25A, E2F1, DYNC1H1,
PRRC2A, REPS1, TNNI3, PA2G4, MICALL1, SLC1A3, DNAJC14, PLD1, SLC4A4, ADRB2, RRAD, ADRB1, NOP58, GPKOW, RASGRP1, CCPG1, RFC1, CDCA8, PIMREG, MKI67, PSEN1, CHRM1, BIRC6, RBM15, L1CAM,
KIR3DL1, YBX3, EIF2S2, TMEM169, CCDC120, NKX3-1, NFRKB, CDK11A, SNAI2, LYST, PKD2, FMNL2, P2RY2, GMIP, NUP98, ELF1, AKAP13, LBR, DGAT1, KIF20A, KCNQ2, DONSON, PARP10, RSL1D1, WDR11,
NCOR2, RB1, INTS3, SMN1, KCNJ16, THRAP3, PCM1, RAP1GAP2, STRN4, TP53, MSX2, LIMA1, H3C1, LMNA, DGKD, GNS, CCDC8, NOP2, MTCL2, PPHLN1, PPP1R3G, PLCL2, PPP2R5D, TERT, RBM28,
PEG3, FHDC1, SUPT16H, DLGAP4, SLC45A4, SON, CYTH1, DAPK1, PAK4, DENND4C, ABR, CRTC1, FAM47A, UTP20, IQGAP3, MYO1F, DEF6, SMAP2, DAXX, CDK13, PLK1, CASP6, YWHAZ, PDE3A, MLLT3,
GABRB1, RARA, DDA1, TNFRSF1A, USP35, RGS18, PHF3, MEPCE, KCNJ12, KCNJ1, MAP7D3, KIT, BMI1, ADD3, GATA1, ZNF407, RBM39, ARHGEF18, KLF4, NIFK, TACC2, BLTP2, REM2, CLK4, SLA,
DAPK3, LLGL1, PTPN6, NCK1, KCNJ8, RASGRP2, NUMBL, SLC14A2, RAPGEF6, SOX9, PYGO2, ZBTB44, MACF1, THOC5, TRPC6, BSN, NHSL3, XIAP, NGFR, TRPM7, RACGAP1, GANAB, OSBPL1A, ATR, STK24,
CARD9, DOCK8, MIIP, ARHGAP21, RBM25, TPX2, KANK3, INO80C, TMEM238, BCL11B, KCNC4, DLG5, CASKIN1, FTSJ3, ACIN1, CDCA7L, RPS3A, ZNF687, KCNAB2, MSANTD4, KIF27, EMSY, NHS, PLEKHG3, CBX3,
SLC8B1, KIF14, KCNK12, SYTL1, IFRD1, CCDC88B, ERBB2, DR1, TRPC1, SELL, AKAP9, NSD1, CEP41, TCOF1, RCSD1, H3C8, WNK1, KANK1, MAP1LC3A, H3C7, RPL15, SPECC1, AATF, DLGAP1, PITPNA,
CLK1, PML, UBASH3B, DCBLD1, TROAP, BARD1, H2AC20, NUP133, FEN1, PRPF38B, TKFC, ARHGEF17, PHF6, CDKN1B, CCT6A, RND3, TRPV6, MYCT1, TTN, USP43, IL1A, RPTOR, EI24, ZC3H13, TRPV1,
GRIN1, KIF13B, RALGAPB, FNBP1, SRSF7, VRK1, BCORL1, STX7, ZNF212, FMNL3, PIP5K1A, MVD, FHOD3, NDUFS4, JADE3, BLVRA, MCU, VTN, KIF1C, UBE2O, SUCO, KLF10, TAPT1, MSH6, MYO1E,
GATA2, CYTH2, HTT, IL2RA, PLEKHA3, GRN, TPR, SPN, ANKRD33B, SRSF2, MIDEAS, MAP4K1, PLEKHA4, PRKD1, TICRR, SPATS2L, INTS1, PTPRU, SACK1E, UTP14A, PDE3B, ARFGEF2, MAP4K2, CDC42BPB, DNTTIP2,
PRP4K, SH3PXD2A, BCL7C, GIT2, MARK2, AKTIP, PFKP, DRD2, SCAF1, CENPA, MTUS1, PXN, MAP3K11, CHKB, PRRC2C, KPNA3, PELI1, CHN2, TOPBP1, IRF2BPL, GJA1, FOXO1, NCF1, NCAPD2, LHX3,
SUN1, TTK, PPIP5K2, EFCAB14, RASAL2, AUTS2, CFTR, RIPOR2, EPB41L4B, ARRB1, SPAG9, INF2, SRSF1, DAPP1, FASN, NUCKS1, WDR81, DOCK5, TCEAL1, AURKB, SYT6, SPNS1, FLII, PALLD, CDR2L,
PLEK, LARP4B

Kinase: PKCE (protein kinase C epsilon)
